MP_ABNORMAL_COCHLEAR_POTENTIAL
Mus musculus, MSigDB 2026.2.Mm, Mammalian Phenotype Ontology

anomaly in the evoked response of the cochlea

Exact source: MP:0006332

Members (19):
Clrn1, Cib2, Pdzd7, Atp2b2, Espn, Chd7, Gjb6, Thrb, Otos, Myo7a, Pjvk, Whrn, Pou1f1, Map1b, Strc, Ush1g, Slc26a5, Tecta, Alg10
